# Childhood Schizophrenia

Organism: Rattus norvegicus
Source: Rat Genome Database disease ontology annotations
Evidence codes: ISO sequence orthology

An obsolete concept, historically used for childhood mental disorders thought to be a form of schizophrenia. It was in earlier versions of DSM but is now included within the broad concept of PERVASIVE DEVELOPMENT DISORDERS.

Genes annotated directly (18):
- Arl16 (ARF like GTPase 16): ISO from ClinVar PMID:26508570
- B3gnt6 (UDP-GlcNAc:betaGal beta-1,3-N-acetylglucosaminyltransferase 6): ISO from ClinVar PMID:26508570
- Frem2 (FRAS1 related extracellular matrix 2): ISO from ClinVar PMID:26508570
- Gpr153 (G protein-coupled receptor 153): ISO from ClinVar PMID:26508570
- Gtf2ird1 (GTF2I repeat domain containing 1): ISO from ClinVar PMID:26508570
- Hspg2 (heparan sulfate proteoglycan 2): ISO from ClinVar PMID:26508570
- Mest (mesoderm specific transcript): ISO from ClinVar PMID:26508570
- Nlrp12 (NLR family, pyrin domain containing 12): ISO from ClinVar PMID:26508570
- Pdzrn3 (PDZ domain containing RING finger 3): ISO from ClinVar PMID:26508570
- Pisd (phosphatidylserine decarboxylase): ISO from ClinVar PMID:26508570
- Plxna3 (plexin A3): ISO from ClinVar PMID:26508570
- Ppp1r13b (protein phosphatase 1, regulatory subunit 13B): ISO from ClinVar PMID:26508570
- Ptgis (prostaglandin I2 synthase): ISO from ClinVar PMID:26508570
- Rela (RELA proto-oncogene, NF-kB subunit): ISO from ClinVar PMID:26508570
- Ryr2 (ryanodine receptor 2): ISO from ClinVar PMID:26508570
- Sez6 (seizure related 6 homolog): ISO from ClinVar PMID:26508570
- Stac2 (SH3 and cysteine rich domain 2): ISO from ClinVar PMID:26508570
- Ttbk1 (tau tubulin kinase 1): ISO from ClinVar PMID:26508570

Identifier: DOID:9007491
Synonyms: Childhood-Onset Schizophrenia
Parent terms: is a Neurodevelopmental Disorders
